Pathway: PID_NFAT_3PATHWAY
Species: Rattus norvegicus
Database: MSigDB C2, Enrichment Map gene sets
Note: members projected from human orthologs

Genes (49):
- Akap5 (A-kinase anchoring protein 5)
- Bad (BCL2-associated agonist of cell death)
- Bcl2 (BCL2, apoptosis regulator)
- Bcl2l1 (Bcl2-like 1)
- Cabin1 (calcineurin binding protein 1)
- Camk4 (calcium/calmodulin-dependent protein kinase IV)
- Casp3 (caspase 3)
- Chp1 (calcineurin-like EF-hand protein 1)
- Crebbp (CREB binding lysine acetyltransferase)
- Csnk1a1 (casein kinase 1, alpha 1)
- Csnk2a1 (casein kinase 2 alpha 1)
- Fkbp1a (FKBP prolyl isomerase 1A)
- Fkbp8 (FKBP prolyl isomerase 8)
- Gsk3b (glycogen synthase kinase 3 beta)
- Kpna2 (karyopherin subunit alpha 2)
- Kpnb1 (karyopherin subunit beta 1)
- Map3k1 (mitogen-activated protein kinase kinase kinase 1)
- Map3k8 (mitogen-activated protein kinase kinase kinase 8)
- Mapk14 (mitogen activated protein kinase 14)
- Mapk3 (mitogen activated protein kinase 3)
- Mapk8 (mitogen-activated protein kinase 8)
- Mapk9 (mitogen-activated protein kinase 9)
- Mef2d (myocyte enhancer factor 2D)
- Nfatc2 (nuclear factor of activated T-cells 2)
- Nfatc3 (nuclear factor of activated T-cells 3)
- Nr4a1 (nuclear receptor subfamily 4, group A, member 1)
- Nup214 (nucleoporin 214)
- Pim1 (Pim-1 proto-oncogene, serine/threonine kinase)
- Ppp3ca (protein phosphatase 3 catalytic subunit alpha)
- Ppp3cb (protein phosphatase 3 catalytic subunit beta)
- Ppp3r1 (protein phosphatase 3, regulatory subunit B, alpha)
- Prkaca (protein kinase cAMP-activated catalytic subunit alpha)
- Prkca (protein kinase C, alpha)
- Prkcb (protein kinase C, beta)
- Prkcd (protein kinase C, delta)
- Prkce (protein kinase C, epsilon)
- Prkcg (protein kinase C, gamma)
- Prkch (protein kinase C, eta)
- Prkcq (protein kinase C, theta)
- Prkcz (protein kinase C, zeta)
- Ran (RAN, member RAS oncogene family)
- Rcan2 (regulator of calcineurin 2)
- Sfn (stratifin)
- Xpo1 (exportin 1)
- Ywhab (tyrosine 3-monooxygenase/tryptophan 5-monooxygenase activation protein, beta)
- Ywhae (tyrosine 3-monooxygenase/tryptophan 5-monooxygenase activation protein, epsilon)
- Ywhag (tyrosine 3-monooxygenase/tryptophan 5-monooxygenase activation protein, gamma)
- Ywhah (tyrosine 3-monooxygenase/tryptophan 5-monooxygenase activation protein, eta)
- Ywhaz (tyrosine 3-monooxygenase/tryptophan 5-monooxygenase activation protein, zeta)
